saccharopine dehydrogenase (NADP+, L-lysine-forming) activity
Drosophila melanogaster, Gene Ontology annotations

Catalysis of the reaction: L-saccharopine + H2O + NADP+ = 2-oxoglutarate + L-lysine + H+ + NADPH.

Identifier: GO:0047130
Parent terms: is a saccharopine dehydrogenase activity
Aspect: molecular function
Evidence codes: IEA electronic annotation

Genes annotated directly (1):
- LKRSDH (Lysine ketoglutarate reductase/saccharopine dehydrogenase): enables, IEA
